Kinase: PDGFRA (platelet derived growth factor receptor alpha)
Organism: Homo sapiens
Source: KEA3, HIPPIE library
Content: binding partners from HIPPIE

Interacting proteins (113):
CDK6, LATS2, RAB11FIP1, FGF12, RAF1, STAT1, STAT5B, TERT, PLCG1, MAP2K3, VEGFD, KIT, TGFBR2, JAK1, SH3GLB2, ITGB3, DSG2, FGF7, STAT5A, SNX4, SHF, NF2, CAV1, PIK3CA, SMURF2,
CBL, FGF6, CDKN2C, SRPK1, CDK4, CRKL, STAT3, ITGAV, NRDC, PDGFRA, PACSIN3, SHB, ERBB2, EPN1, EGFR, FGF3, GRM1, CCND2, RNPS1, PKM, SH3GLB1, PDGFA, PPIL2, GRB2, PHLDB2,
KRAS, CLU, CDKN2B, WWP1, FGF8, CRK, TNK1, SNX2, EPN2, TTYH2, BECN1, ARNT, PRKRIP1, FGF2, NTRK1, WDR74, SCFD1, FLOT1, CD44, NEDD4L, MAK16, FZR1, CAV3, DNM2, MYO1C,
NHERF1, AKT1, FGF13, SRC, TP53, FGF5, NEK4, KDELR2, FBXO25, EPHA2, FGFR4, PLCG2, RNF41, HGF, PIK3R1, PDGFC, RASA1, TFRC, GRB14, SNX6, PTPN11, MAP2K5, FARP1, SH3GL3, SH3GL1,
THOC5, PDGFRB, PRMT5, GNAI1, MYC, ITCH, VEGFA, AURKA, FGF1, PTEN, STK11, PDGFB, NEDD4
